Disease: epithelial recurrent erosion dystrophy
Species: Rattus norvegicus
Database: Rat Genome Database disease ontology annotations
Description: An epithelial and subepithelial dystrophy that is characterized by frequent painful recurrent corneal erosions, small gray anterior stromal flecks associated with larger focal gray-white disc-shaped, circular, or wreath-like lesions with central clarity.
Identifier: DOID:0070337
Synonyms: COL17A1; ERED; recurring hereditary corneal erosions
Parent terms: is a autosomal dominant disease; is a epithelial and subepithelial dystrophy
Evidence codes: ISO sequence orthology

Genes annotated directly (1):
- Col17a1 (collagen type XVII alpha 1 chain): ISO from CTD; ISO from OMIM; ISO from ClinVar PMID:16473856
